Organism: Mus musculus
Source: RegNetwork

Targets (15):
- Dcp2 (decapping mRNA 2)
- Dhx36 (DEAH-box helicase 36)
- Dis3 (DIS3 homolog, exosome endoribonuclease and 3'-5' exoribonuclease)
- Eif4e (eukaryotic translation initiation factor 4E)
- Eif4g1 (eukaryotic translation initiation factor 4, gamma 1)
- Exosc1 (exosome component 1)
- Exosc2 (exosome component 2)
- Exosc3 (exosome component 3)
- Exosc4 (exosome component 4)
- Exosc5 (exosome component 5)
- Exosc7 (exosome component 7)
- Exosc8 (exosome component 8)
- Exosc9 (exosome component 9)
- Khsrp (KH-type splicing regulatory protein)
- Pabpc1 (poly(A) binding protein, cytoplasmic 1)

Regulator: Parn (poly(A)-specific ribonuclease (deadenylation nuclease))
